# PMC2971525__F1

Organism: Homo sapiens
Source: Harmonizome dataset PFOCR Pathway Figure Associations 2024
Set type: pathway
Association: protein-pathway associations extracted from figures in published literature
Measurement: association by literature curation

DNA Damage Response (DDR) pathways in normal and malignant cells (Pathway Figure Optical Character Recognition, )

Genes (8):
FOXO1, FAS, CDC25C, ATR, CDK2, BAX, CDC25A, H2AX

Study: PMC2971525
Link: https://pfocr.wikipathways.org/figures/PMC2971525__F1.html
